Transcription factor: ZNF585B (zinc finger protein 585B)
Species: Homo sapiens
Database: ChEA3 tissue library, ovary
Content: genes co-expressed with the factor in samples of this tissue

Co-expressed genes (300):
RPAP2, PCDHA4, KIAA1328, NUPR1, RP11-814E24.1, IGHVII-30-43, AC092933.4, NEGR1, FAM221A, NECTIN4-AS1, MAB21L3, BLOC1S6, SLC28A2, MIPOL1, INGX, AL691477.1, ASTN2, CCDC125, REXO1L1P, IZUMO2, NOPCHAP1, TMEM192, ASB3, GNRHR2, TOGARAM2,
ZSCAN30, CCDC122, TACC2, ARMC10, MYLK3, EPB41L4A, RP5-1049N15.2, AC007347.1, AL354828.2, FSIP2, CTB-159G17.3, ACTR3BP2, ADAMTSL3, OPHN1, TBC1D8B, METTL2B, CT476828.21, CT476828.5, MTND5P17, SKINT1L, ZNF829, HNRNPA1P54, ZNF570, WDPCP, AC144838.2,
STK33, SERTAD4BP, ADAMTS4, SLC35E3, C12orf76, KLRD1, L2HGDH, PCSK5, AC004824.1, AC004824.2, CLN5, FAM228B, SPC25, AC131263.1, PDE12, NEK5, ZNF506, ZC3H11D, MORC4, SOD2, ZNF26, POU2AF1, FAM241A, RASEF, KCNK6,
FRK, MTCO1P49, CYB5R5, DPPA4, TMEM45A, MROH7, C4orf36, CCT6B, AC073657.1, RP11-59E19.3, MTCYBP15, YIPF4, ODF2L, TMEM212, SLC4A1APP2, MTND2P7, SEPTIN7P2, HLA-DQA1, ZNF429, CDKL5, DUX4L19, LRRC57, AC009060.1, CT476828.20, BORCS8,
SAG, RP11-124L9.2, CFAP53P1, HELB, MTND2P33, CYSLTR1, ZBTB8A, PPP1R26P3, MTND2P20, AC090154.1, SSTR2, GSTM2, TCAF2, TRIM72, RP11-577N1.2, CCNT2P1, MTND5P18, AL596220.1, IFT81, NDUFV3, AC018717.2, PEX26, HHLA2, LRMDA, IGHVII-20-3,
MTND6P15, PIPSL, RP11-347J14.4, ATXN3, RP11-740C1.2, SLC22A6, MPTX1, RILPL2, ZNF154, AL353662.1, ACTL9, ZNF519, CTA-369K23.1, INTU, MTND6P2, MTCO1P47, MROH4P, GATAD1, MTND6P14, BTBD19, CHP2, GABPB2, PABPC1P12, NEFMP1, KPNA5,
RAX, RP11-68D16.2, AC007326.1, RP11-234B24.5, ZNF445, MTND2P4, MTND2P22, ABCC9, CEACAM22P, AL132640.1, FMO10P, LSAMP, RP11-111M22.2, DDHD1, AC093826.1, RP11-624J6.2, ZNF556, MTCO3P39, AC073065.3, RP11-342F21.1, CFAP69, AP4S1, MTND2P6, AC008155.2, ATP9B,
RP11-844G16.1, HLA-V, SLC38A6, ZNF382, ZBTB25, KRT42P, MTND6P20, NEDD4, RP11-335L23.2, RP11-361M4.1, NSG2, DUX4L17, RP5-1024G6.9, ADGRF5P1, AC008565.1, ADAM32, AL645728.1, RP11-74M13.4, AGO3, TCEANC2, CACNA1A, TPD52L3, ZNF383, FAM8A2P, MTND1P36,
PPP1R26P2, ZNF268, MTND5P24, RPS6KA5, RP11-81M19.1, RP11-393K19.1, SDAD1P2, CTD-2230M5.3, CTD-2245F17.3, RP11-362I1.2, KRT18P43, CARTPT, AC009091.1, RP4-725G10.3, RP11-466J24.1, TRAPPC3L, RP11-546M4.1, MYL2, NPM1P40, DMAC2L, RP6-204F4.2, BTBD7P1, FCF1P9, TRMT9B, KRT18P4,
TYRL, RPL23AP51, ABRAXAS1, RP5-947P14.2, CASS4, GSTM5P1, RP11-467L19.8, RP11-471G13.2, KCNMB3P1, FAM30B, RP11-1217F2.17, RP11-307A17.2, MRPL20P1, PADI6, GOLGA6L3P, AC017078.1, RP11-109N23.1, TSPAN10, AC005176.2, ATP10B, ZNF99, WDR31, CICP5, HINFP, PRB3,
MTATP6P14, NDUFB9P1, RP11-1217F2.18, MTND2P13, ST13P19, IPO7P2, TBC1D3P3, MTCYBP12, HMGB3P10, RP11-25D10.2, OR52Z1, CYP11B1, CTD-2008O4.1, RP11-3L10.3, APOL4, UBQLN3, RP11-536C10.3, SGO1P2, MTND2P19, MTND6P25, RPS3AP43, AC008072.1, ZPR1P1, MTND2P15, EFCAB11,
ZNF426, TRAV23DV6, CYB5R4, MTND2P18, IL5, ARL2BPP2, ZNF554, RP11-536P16.3, TARM1, ADGRF2P, RP11-566K19.12, SCAI, USP12PX, ODAD1, POLB, AC073465.1, CCDC144A, MTND5P29, ZNF562, MPLKIP, ALG1L2, KRT8P13, RP11-417J1.3, ZNF252P, ZC3H8
